nuclear membrane disassembly
Homo sapiens, Harmonizome dataset GO Biological Process Annotations 2025

Link: http://amigo.geneontology.org/amigo/term/GO:0051081
Set type: biological process
Association: gene-biological process associations from curated gene annotations
Measurement: association by literature curation

Genes (11):
VRK1, CTDNEP1, PLK1, AKAP8L, NEK6, PRKCB, LPIN1, CDK1, DCTN1, PRKCA, SERPINA2
